Diamond-Blackfan anemia 11
Drosophila melanogaster, Alliance of Genome Resources disease annotations

A Diamond-Blackfan anemia that has material basis in heterozygous mutation in the RPL26 gene on chromosome 17p13.1.

Identifier: DOID:0111892
Synonyms: DBA11; RPL26-related Diamond-Blackfan anemia
Parent terms: is a autosomal dominant disease; is a Diamond-Blackfan anemia
Evidence codes: IEA electronic annotation

Associated genes (1):
- RpL26 (Ribosomal protein L26): implicated via orthology, IEA based on RPL26 (Hsa)
